microRNA: rno-miR-192-5p
Species: Rattus norvegicus
Database: miRDB v6.0
Method: targets predicted by MirTarget, scored from 50 to 100; a score above 80 is most likely real

Predicted targets, score 80 to 90 (6):
Scn4b, Nudt5, Arfgef1, Ereg, Emc7, Pdp1

Predicted targets, score 90 to 100 (7):
Mier3, Slc24a5, Ppp2r3a, Wnk1, Anapc10, Bhlhe22, Wdr44
